# neuron projection morphogenesis

Organism: Macaca mulatta
Source: Gene Ontology annotations
Aspect: biological process
Evidence codes: IBA biological aspect of ancestor; IEA electronic annotation

The process in which the anatomical structures of a neuron projection are generated and organized. A neuron projection is any process extending from a neural cell, such as axons or dendrites.

Genes annotated directly (6):
- ANKRD27 (ankyrin repeat domain 27): involved in, IBA; IEA
- MYO16 (myosin XVI): involved in, IBA; IEA
- NYAP2 (neuronal tyrosine-phosphorylated phosphoinositide-3-kinase adaptor 2): involved in, IEA; IBA
- CNTNAP1 (contactin associated protein 1): involved in, IBA; IEA
- NYAP1 (neuronal tyrosine phosphorylated phosphoinositide-3-kinase adaptor 1): involved in, IEA; IBA
- SHTN1 (shootin 1): involved in, IEA; IBA

Genes annotated directly: involved in, IEA (18):
- PLXNB1 (plexin B1)
- BAIAP2 (BAR/IMD domain containing adaptor protein 2)
- GPM6A (glycoprotein M6A)
- SRGAP2 (SLIT-ROBO Rho GTPase activating protein 2)
- PRICKLE1 (prickle planar cell polarity protein 1)
- BMP7 (bone morphogenetic protein 7)
- VPS54 (VPS54 subunit of GARP complex)
- DAB2IP (DAB2 interacting protein)
- TRIO (trio Rho guanine nucleotide exchange factor)
- ALS2 (alsin Rho guanine nucleotide exchange factor ALS2)
- MAP1S (microtubule associated protein 1S)
- KIF20B (kinesin family member 20B)
- RAC1 (Rac family small GTPase 1)
- LRRK2 (leucine rich repeat kinase 2)
- WNT5A (Wnt family member 5A)
- TAOK2 (TAO kinase 2)
- UGT8 (UDP glycosyltransferase 8)
- ATP9A (ATPase phospholipid transporting 9A (putative))

Genes annotated directly: involved in, IBA (13):
- UBE2D4 (ubiquitin conjugating enzyme E2 D4)
- BDNF (brain derived neurotrophic factor)
- A0A1D5QE29
- NCKAP1L (NCK associated protein 1 like)
- PACSIN1 (protein kinase C and casein kinase substrate in neurons 1)
- NTF3 (neurotrophin 3)
- NTF4 (neurotrophin 4)
- PPP1R12B (protein phosphatase 1 regulatory subunit 12B)
- PPP1R12C (protein phosphatase 1 regulatory subunit 12C)
- PPP1R12A (protein phosphatase 1 regulatory subunit 12A)
- DBN1 (drebrin 1)
- GAS7 (growth arrest specific 7)
- CTTN (cortactin)

Further genes annotated to more specific terms (234):
A0A5F8A3D7, ABITRAM, ACTB, ACTBL2, ACTE1, ACTG1, ACTL8, ADAM17, AFG3L2, ANK1, APLP2, APP, ARHGAP35, ARHGEF25, ARK2C, B4GALT5, B4GALT6, BLOC1S6, BOC, BRSK1, BRSK2, BSG, BTBD3, C11H12orf57, C9orf72,
CDC42, CDK5, CDK5R1, CDK5R2, CELSR2, CELSR3, CHL1, CHN1, CHRNA7, CNTN1, CNTN2, CNTN5, COBL, CSF1R, CTNNB1, CTNND2, CXCL12, CYFIP1, CYFIP2, DAG1, DCC, DCHS2, DLG4, DOCK10, DOCK7,
DRAXIN, DSCAM, DSCAML1, ECE1, EDN1, EDN2, EDN3, EDNRA, EFNA1, EFNA2, EFNA3, EFNA5, EFNB1, EFNB2, EFNB3, EMB, ENAH, EPHA10, EPHA3, EPHA4, EPHA5, EPHA6, EPHA7, EPHA8, EPHB1,
EPHB2, EPHB3, EPHB6, EVL, FAT4, FLRT1, FLRT3, FOXB1, FZD3, GAP43, IGSF9, ISL1, ISL2, KALRN, KIF5C, KIFBP, L1CAM, LAMA2, LAMA3, LAMB1, LAMB2, LAMB3, LAMB4, LAMC1, LAMC2,
LAMC3, LGI1, LHX1, LLPH, LMO4, LOC700393, LOC705671, LOC708538, LRP2, LRP4, MAP1A, MAP1B, MAP2, MAP6, MAPK8IP2, MEGF9, MYCBP2, MYPN, NCAM1, NEFH, NELL2, NEO1, NEXN, NFASC, NFIB,
NOTCH1, NPR2, NPTN, NPTX1, NRCAM, NRN1, NRN1L, NRP1, NRP2, NTN1, NTN3, NTN4, NTN5, NTNG2, NTRK1, OTX2, PAFAH1B1, PALLD, PHACTR1, PITPNA, PLPPR4, PLXNA1, PLXNA3, PLXNA4, PRKG1,
PTK7, PTN, PTPRH, PTPRJ, PTPRM, PTPRO, RAB3A, RAC3, RIC1, ROBO1, ROBO2, ROBO3, ROBO4, ROCK1, RYK, S100B, SCN11A, SDC2, SEMA3A, SEMA3B, SEMA3C, SEMA3D, SEMA3E, SEMA3F, SEMA3G,
SEMA4A, SEMA4B, SEMA4C, SEMA4D, SEMA4F, SEMA4G, SEMA5A, SEMA5B, SEMA6A, SEMA6B, SEMA6C, SEMA6D, SEMA7A, SH3GL2, SHANK1, SHANK3, SLIT1, SLIT2, SLIT3, SLITRK2, SLITRK3, SLITRK4, SLITRK5, SLITRK6, SMN1,
SMO, SNX32, SPAST, SPG11, SSNA1, STK11, SZT2, TENM1, TENM2, TENM3, TENM4, TMEM106B, TMEM108, TNN, TRIM46, TSC22D4, TUBA4A, TUBB3, ULK1, ULK2, UNC5A, UNC5B, UNC5C, UNC5D, USP33,
USP9X, VANGL2, VASP, VEGFA, WASF1, WASL, WNT7A, ZDHHC17, ZNF365

Identifier: GO:0048812
Parent terms: is a plasma membrane bounded cell projection morphogenesis; part of neuron projection development
Child terms with annotated genes: axonogenesis (205); dendrite morphogenesis (24); dendritic spine morphogenesis (11); neuron projection guidance (142); neuron projection arborization (9); neuron projection extension (32)
